Organism: Homo sapiens
Source: Enrichr library Rare Diseases AutoRIF Gene Lists
Set type: genes associated with a disease
Resource: https://amp.pharm.mssm.edu/geneshot/

Genes (15):
ADNP, BCAS4, CA8, CDK8, CHD7, DMD, DPM1, HOXA1, MED13, MED13L, MOCS3, PKD2, PTPRN2, SALL1, SALL4

Gene set: Duane anomaly mental retardation
